Gene set: Monkeypox virus Zaire-96-I-16 D17L (gene: D17L)
Species: Homo sapiens
Database: Enrichr library Virus-Host PPI P-HIPSTer 2020
Set type: human proteins that interact, or are predicted to interact, with a virus or viral protein
Resource: http://phipster.org/

Genes (85):
- FASLG (Fas ligand)
- SRC (SRC proto-oncogene, non-receptor tyrosine kinase)
- ENAH (ENAH actin regulator)
- GRB2 (growth factor receptor bound protein 2)
- MKLN1 (muskelin 1)
- ITGA4 (integrin subunit alpha 4)
- KLHDC8A (kelch domain containing 8A)
- EP300 (EP300 lysine acetyltransferase)
- NFATC4 (nuclear factor of activated T cells 4)
- KLHL6 (kelch like family member 6)
- YWHAH (tyrosine 3-monooxygenase/tryptophan 5-monooxygenase activation protein eta)
- KLHDC8B (kelch domain containing 8B)
- DAAM1 (dishevelled associated activator of morphogenesis 1)
- YWHAQ (tyrosine 3-monooxygenase/tryptophan 5-monooxygenase activation protein theta)
- SRPK2 (SRSF protein kinase 2)
- UBC (ubiquitin C)
- KBTBD8 (kelch repeat and BTB domain containing 8)
- KLHL18 (kelch like family member 18)
- KLHL31 (kelch like family member 31)
- UBD (ubiquitin like modifier D)
- WASF1 (WASP family member 1)
- DTX3 (deltex E3 ubiquitin ligase 3)
- ARHGEF11 (Rho guanine nucleotide exchange factor 11)
- KLHL17 (kelch like family member 17)
- YLPM1 (YLP motif containing 1)
- KLHL32 (kelch like family member 32)
- EZR (ezrin)
- KLHL1 (kelch like family member 1)
- KLHL20 (kelch like family member 20)
- SFN (stratifin)
- KLHL15 (kelch like family member 15)
- KBTBD12 (kelch repeat and BTB domain containing 12)
- HCFC1 (host cell factor C1)
- KLHL14 (kelch like family member 14)
- FMNL1 (formin like 1)
- KLHL27 (kelch like family member 27)
- EVL (Enah/Vasp-like)
- KEAP1 (kelch like ECH associated protein 1)
- KLHL5 (kelch like family member 5)
- VARS1 (valyl-tRNA synthetase 1)
- KLHL26 (kelch like family member 26)
- KLHL9 (kelch like family member 9)
- BAG3 (BAG cochaperone 3)
- KLHL29 (kelch like family member 29)
- KLHL2 (kelch like family member 2)
- YWHAG (tyrosine 3-monooxygenase/tryptophan 5-monooxygenase activation protein gamma)
- HSPA5 (heat shock protein family A (Hsp70) member 5)
- ELAVL1 (ELAV like RNA binding protein 1)
- KLHL40 (kelch like family member 40)
- HCFC2 (host cell factor C2)
- FN1 (fibronectin 1)
- VCAM1 (vascular cell adhesion molecule 1)
- CD8A (CD8 subunit alpha)
- ARHGEF4 (Rho guanine nucleotide exchange factor 4)
- KBTBD13 (kelch repeat and BTB domain containing 13)
- PDE4D (phosphodiesterase 4D)
- STAT1 (signal transducer and activator of transcription 1)
- STAT3 (signal transducer and activator of transcription 3)
- PFAS (phosphoribosylformylglycinamidine synthase)
- ENC1 (ectodermal-neural cortex 1)
- VCPIP1 (valosin containing protein interacting protein 1)
- KLHL11 (kelch like family member 11)
- KLHDC3 (kelch domain containing 3)
- KLHL8 (kelch like family member 8)
- KLHL12 (kelch like family member 12)
- YWHAE (tyrosine 3-monooxygenase/tryptophan 5-monooxygenase activation protein epsilon)
- B2M (beta-2-microglobulin)
- KLHL24 (kelch like family member 24)
- YWHAB (tyrosine 3-monooxygenase/tryptophan 5-monooxygenase activation protein beta)
- KLHL36 (kelch like family member 36)
- EGFR (epidermal growth factor receptor)
- KLHL10 (kelch like family member 10)
- KLHL38 (kelch like family member 38)
- GAN (gigaxonin)
- MEX3C (mex-3 RNA binding family member C)
- KLHL7 (kelch like family member 7)
- RAD23B (RAD23 nucleotide excision repair protein B)
- KBTBD2 (kelch repeat and BTB domain containing 2)
- YWHAZ (tyrosine 3-monooxygenase/tryptophan 5-monooxygenase activation protein zeta)
- KLHL33 (kelch like family member 33)
- IVNS1ABP (influenza virus NS1A binding protein)
- KLHL4 (kelch like family member 4)
- DIAPH1 (diaphanous related formin 1)
- ARRB2 (arrestin beta 2)
- KLHL25 (kelch like family member 25)
